Organism: Saccharomyces cerevisiae S288C
Source: Gene Ontology annotations
Aspect: molecular function
Evidence codes: EXP inferred from experiment; IEA electronic annotation

Genes annotated directly (2):
- ARO2: enables, EXP PMID:8971708; IEA
- LOT6: enables, IEA

GO term: FMN reductase (NADPH) activity
Catalysis of the reaction: FMNH2 + NADP+ = FMN + NADPH + 2 H+.
Identifier: GO:0052873
Synonyms: NADPH dehydrogenase (FMN) activity
Parent terms: is a FMN reductase [NAD(P)H] activity
